Phenotype: atrioventricular canal endocardium
Organism: Danio rerio
Source: ZFIN single-gene phenotypes, by affected structure or process
Aspect: zebrafish anatomy
Endocardium that is part of the atrioventricular canal.
Identifier: ZFA:0001616
Parent terms: is a endocardium; part of atrioventricular canal

Genes whose perturbation gives this phenotype (20):
- apc (APC regulator of WNT signaling pathway): (decreased amount) apc<hu745/hu745> ZDB-PUB-160220-8; (fused with atrioventricular canal endocardium) apc<hu745/hu745> ZDB-PUB-031014-8
- ccm2 (CCM2 scaffold protein): (Notch signaling involved in heart development increased occurrence) ccm2<m201/m201>; s940Tg ZDB-PUB-180125-6; (increased distribution) ccm2<m201/m201>; s940Tg ZDB-PUB-180125-6
- egr3 (early growth response 3): (decreased amount) egr3<bns577/bns577> ZDB-PUB-240516-5
- fzd9b (frizzled class receptor 9b): (decreased amount) ia5Tg; s940Tg + MO2-fzd9b ZDB-PUB-211006-10; (canonical Wnt signaling pathway involved in heart development decreased process quality) ia5Tg; s940Tg + MO2-fzd9b ZDB-PUB-211006-10
- has2 (hyaluronan synthase 2): (endothelial cell scaly) la116Tg + MO1-has2 ZDB-PUB-110802-1
- id4 (inhibitor of DNA binding 4): (cell increased distribution) id4<bns18/bns18>; s896Tg ZDB-PUB-160220-8; (decreased amount) id4<bns18/bns18> ZDB-PUB-160220-8
- ift88 (intraflagellar transport 88 homolog): (decreased amount) s940Tg; vc6Tg + MO1-ift88 + MO3-ift88 ZDB-PUB-151204-10
- itga5 (integrin subunit alpha 5): (tissue morphogenesis process quality) itga5<kt451/kt451> ZDB-PUB-190113-21; (tissue morphogenesis process quality) itga5<kt451/+> ZDB-PUB-190113-21
- itgb1b (integrin subunit beta 1b): (cell migration decreased occurrence) m1230Tg; mu286Tg + MO4-itgb1b ZDB-PUB-190113-21; (tissue morphogenesis process quality) m1230Tg; mu286Tg + MO4-itgb1b ZDB-PUB-190113-21
- krit1 (KRIT1 ankyrin repeat containing): (absent) krit1<ty219c/ty219c>; s843Tg ZDB-PUB-180125-6
- med12 (mediator complex subunit 12): (absent) med12<t25870/t25870>; s896Tg ZDB-PUB-180724-6
- pkd2 (polycystic kidney disease 2): (endothelial cell decreased amount) pkd2<tc321/tc321>; ubs10Tg ZDB-PUB-160726-3; (endothelial cell decreased amount) ig11Tg + MO4-pkd2 ZDB-PUB-160726-3; (decreased amount) pkd2<tc321/tc321>; ig11Tg ZDB-PUB-160726-3
- prss23 (serine protease 23): (morphology) s843Tg + MO1-prss23 ZDB-PUB-121210-1; (cell decreased amount) s843Tg + MO1-prss23 ZDB-PUB-121210-1; (cell decreased amount) s843Tg + MO2-prss23 ZDB-PUB-121210-1; 1 more
- rbx1 (ring-box 1, E3 ubiquitin protein ligase): (malformed) rbx1<bns148/bns148>; ci1Tg ZDB-PUB-210808-13
- si:ch73-105b23.6 (si:ch73-105b23.6): (spatial pattern) s843Tg + CRISPR1-si:ch73-105b23.6 + CRISPR2-si:ch73-105b23.6 + CRISPR3-si:ch73-105b23.6 + CRISPR4-si:ch73-105b23.6 ZDB-PUB-220622-69; (spatial pattern) s843Tg + MO2-si:ch73-105b23.6 ZDB-PUB-220622-69; (spatial pattern) s843Tg + MO1-si:ch73-105b23.6 ZDB-PUB-220622-69
- tln1 (talin 1): (cell migration decreased occurrence) m1230Tg; mu286Tg + MO2-tln1 ZDB-PUB-190113-21; (tissue morphogenesis process quality) m1230Tg; mu286Tg + MO2-tln1 ZDB-PUB-190113-21
- tnnt2a (troponin T type 2a (cardiac)): (absent) rk8Tg; ubs4Tg + MO1-tnnt2a ZDB-PUB-240516-5; (decreased amount) nkuasgfp1aTg; pbb65Tg + MO1-tnnt2a ZDB-PUB-211006-10
- trpv4 (transient receptor potential cation channel, subfamily V, member 4): (endothelial cell decreased amount) trpv4<sa1671/sa1671>; ubs10Tg ZDB-PUB-160726-3; (decreased amount) trpv4<sa1671/sa1671>; ig11Tg ZDB-PUB-160726-3; (endothelial cell decreased amount) ig11Tg + MO1-trpv4 ZDB-PUB-160726-3
- vgll4b (vestigial-like family member 4b): (cell irregularly shaped) vgll4b<zf3192/zf3192> ZDB-PUB-191206-14; (absent) vgll4b<zf3192/zf3192> ZDB-PUB-191206-14; (decreased distribution) vgll4b<zf3192/zf3192> ZDB-PUB-191206-14
- wnt9a (wingless-type MMTV integration site family, member 9A): (decreased amount) ia5Tg + MO3-wnt9a ZDB-PUB-211006-10; (decreased amount) ia5Tg; s940Tg + MO3-wnt9a ZDB-PUB-211006-10
